secondary oocyte
Mus musculus, Alliance of Genome Resources curated wild-type expression

Identifier: EMAPA:35755
Synonyms: unfertilized egg
Parent terms: is a oocyte
Aspect: anatomical structure

Genes expressed here (569):
- Surf6 (surfeit gene 6): (TS28, immunohistochemistry) PMID:16855206; (TS28, RT-PCR) PMID:16855206
- Igfbp4: (TS28, RT-PCR) PMID:9093203
- Rnf145 (ring finger protein 145): (TS28, RT-PCR) PMID:16964442
- Ftdc2: (TS28, RT-PCR) PMID:37889087
- Jak2: (TS28, RT-PCR) PMID:16943360
- Zfp420: (TS28, RT-PCR) PMID:27869233
- Ptger4: (TS28, RT-PCR) PMID:16964442
- Cemip2: (TS28, RT-PCR) PMID:16943360
- Nlrp14 (NLR family, pyrin domain containing 14): (TS28, RT-PCR) PMID:15590904
- Abcb1b: (TS28, immunohistochemistry) PMID:7903262
- Lamb1: (TS28, RT-PCR) PMID:8722691
- Eif4e1b: (TS28, western) PMID:37889087
- Sqstm1: (TS28, western) PMID:29158485
- Dnmt3b: (TS28, immunohistochemistry) PMID:29027601
- Casp8: (TS28, RT-PCR) PMID:16964442
- Serpini1 (serine (or cysteine) peptidase inhibitor, clade I, member 1): (TS28, RT-PCR) PMID:16964442
- C2cd3: (TS28, RT-PCR) PMID:16964442
- Hcfc1: (TS28, RT-PCR) PMID:27869233
- Exosc3: (TS28, RT-PCR) PMID:37940010
- Ago3: (TS28, RT-PCR) PMID:16943360
- Mpg: (TS28, RT-PCR) PMID:7589805
- Cnot6l: (TS28, RT-PCR) PMID:30478191
- Bax (BCL2-associated X protein): (TS28, northern) PMID:9771644
- Khdc3: (TS28, western) PMID:18057100; (TS28, western) PMID:18804437; 2 more
- Tfb1m: (TS28, RT-PCR) PMID:15895466
- Nanog: (TS28, RT-PCR) PMID:12609610
- Ipo5: (TS28, western) PMID:26399853; (TS28, RT-PCR) PMID:26399853; 1 more
- Gadd45gip1: (TS28, RT-PCR) PMID:18200042
- Esrrb: (TS28, RT-PCR) PMID:24670652
- Omt2b (oocyte maturation, beta): (TS28, RT-PCR) PMID:35104175; (TS28, northern) PMID:8608859
- Gja5: (TS28, RT-PCR) PMID:8631157
- Oog1: (TS28, RT-PCR) PMID:16580637
- Bad: (TS28, northern) PMID:9771644
- Ppp4r4 (protein phosphatase 4, regulatory subunit 4): (TS28, RT-PCR) PMID:27869233
- Lmna: (TS28, western) PMID:25246615
- Rec114: (TS28, RT-PCR) PMID:30388401
- Mat2a: (TS28, immunohistochemistry) PMID:30265288; (TS28, RT-PCR) PMID:30265288
- Yap1: (TS28, RT-PCR) PMID:31777931
- Bmi1: (TS28, RT-PCR) PMID:24670652
- Rab23: (TS28, RT-PCR) PMID:19539053
- Kit: (TS28, RT-PCR) PMID:16943360; (TS28, RT-PCR) PMID:16964442
- Bmp15 (bone morphogenetic protein 15): (TS28, RT-PCR) PMID:30302808; (TS28, RT-PCR) PMID:35104175
- Nlrp4c: (TS28, RT-PCR) PMID:15590904
- Prkd1: (TS28, western) PMID:10882525; (TS28, RT-PCR) PMID:10882525
- Pou5f1: (TS28, RT-PCR) PMID:18096721; (TS28, RT-PCR) PMID:24670652; 2 more
- Ptk2b: (TS28, western) PMID:27086609
- Slc16a1: (TS28, RT-PCR) PMID:12056458
- Kcnk2: (TS28, immunohistochemistry) PMID:22419831; (TS28, RT-PCR) PMID:22419831
- Tgm2: (TS28, RT-PCR) PMID:8858601; (TS28, northern) PMID:9771644
- Mta3: (TS28, RT-PCR) PMID:20720167; (TS28, western) PMID:20720167; 1 more
- Obox7: (TS28, RT-PCR) PMID:31777931
- Alkbh8 (alkB homolog 8, tRNA methyltransferase): (TS28, RT-PCR) PMID:39280612
- Igf1r: (TS28, RT-PCR) PMID:1317321
- Khdrbs1: (TS28, western) PMID:18321792
- Apobec1: (TS28, RT-PCR) PMID:24670652
- Ccnb1: (TS28, RT-PCR) PMID:30302808; (TS28, RNA in situ) PMID:8375336; 2 more
- Mrps17 (mitochondrial ribosomal protein S17): (TS28, RT-PCR) PMID:32987154
- Ndufa13: (TS28, RT-PCR) PMID:25561158; (TS28, western) PMID:25561158
- Nobox: (TS28, RT-PCR) PMID:35104175
- Obox5: (TS28, immunohistochemistry) PMID:37459895; (TS28, RT-PCR) PMID:38786074
- Tut7: (TS28, RT-PCR) PMID:31777931
- Tgfb1: (TS28, RT-PCR) PMID:11675471
- H1f8: (TS28, RT-PCR) PMID:35104175
- Dctn2: (TS28, western) PMID:16123238; (TS28, immunohistochemistry) PMID:16123238
- Ltv1: (TS28, RT-PCR) PMID:7545925
- Taf1d: (TS28, RT-PCR) PMID:37669129
- Cnot6: (TS28, RT-PCR) PMID:30478191
- Dux: (TS28, RT-PCR) PMID:31777931
- Cdk9: (TS28, immunohistochemistry) PMID:21639898
- Npm2: (TS28, RT-PCR) PMID:17044029; (TS28, immunohistochemistry) PMID:12714744; 2 more
- Tfb2m: (TS28, RT-PCR) PMID:15895466
- Cmtm3: (TS28, RT-PCR) PMID:27869233
- Tgfbr3: (TS28, RT-PCR) PMID:19539053
- Unc5c (unc-5 netrin receptor C): (TS28, RT-PCR) PMID:19539053
- Wdr82: (TS28, immunohistochemistry) PMID:21123813; (TS28, western) PMID:21123813
- Erh: (TS28, RT-PCR) PMID:7545925
- Ca9: (TS28, RT-PCR) PMID:31777931
- Mrpl36: (TS28, RT-PCR) PMID:32987154
- Grn: (TS28, RT-PCR) PMID:10625564
- H1f4: (TS28, RT-PCR) PMID:38786074
- Suv39h1: (TS28, RT-PCR) PMID:27869233
- Kif3a: (TS28, RT-PCR) PMID:21909995
- Trp53: (TS28, immunohistochemistry) PMID:34267371; (TS28, northern) PMID:9771644
- Slc6a20a: (TS28, RT-PCR) PMID:19029042
- Nedd9 (neural precursor cell expressed, developmentally down-regulated gene 9): (TS28, RT-PCR) PMID:16964442
- Gng3: (TS28, RT-PCR) PMID:8858601
- Eomes: (TS28, immunohistochemistry) PMID:15880683; (TS28, RT-PCR) PMID:15880683; 1 more
- Rab7 (RAB7, member RAS oncogene family): (TS28, western) PMID:29158485
- Man1a: (TS28, RT-PCR) PMID:16964442
- Mrps14: (TS28, RT-PCR) PMID:32987154
- Prkcg: (TS28, western) PMID:10882525
- Gnat2: (TS28, RT-PCR) PMID:8858601
- Zscan4d: (TS28, western) PMID:38786074; (TS28, RT-PCR) PMID:38786074
- Mrpl17 (mitochondrial ribosomal protein L17): (TS28, RT-PCR) PMID:37940010; (TS28, RT-PCR) PMID:32987154
- Obox2: (TS28, immunohistochemistry) PMID:37459895
- Obox3 (oocyte specific homeobox 3): (TS28, immunohistochemistry) PMID:37459895; (TS28, RT-PCR) PMID:12204267
- H3f3a: (TS28, knock-in reporter) PMID:10556297
- Mcrs1: (TS28, RT-PCR) PMID:31671403; (TS28, immunohistochemistry) PMID:31671403
- Gnaq: (TS28, RT-PCR) PMID:8858601
- Slc6a4: (TS28, western) PMID:15858217; (TS28, immunohistochemistry) PMID:15858217; 1 more
- Coprs (coordinator of PRMT5, differentiation stimulator): (TS28, RT-PCR) PMID:27869233
- Matr3: (TS28, RT-PCR) PMID:27869233
- Prkci: (TS28, RT-PCR) PMID:10882525; (TS28, western) PMID:10882525
- Dnmt3a: (TS28, immunohistochemistry) PMID:29027601
- Mrpl57: (TS28, RT-PCR) PMID:32987154
- Pthlh (parathyroid hormone-like peptide): (TS28, RT-PCR) PMID:22808183
- Mrpl1: (TS28, RT-PCR) PMID:32987154
- Pcnt: (TS28, immunohistochemistry) PMID:22851319
- Mrpl39: (TS28, RT-PCR) PMID:32987154
- Mrpl12: (TS28, RT-PCR) PMID:32987154
- St8sia6: (TS28, RT-PCR) PMID:27869233
- Fbl: (TS28, immunohistochemistry) PMID:12714744
- Fbxo43: (TS28, western) PMID:16456547; (TS28, RT-PCR) PMID:16456547
- Mrpl38: (TS28, RT-PCR) PMID:32987154
- Rpl7: (TS28, RT-PCR) PMID:15806558
- Mrpl51: (TS28, RT-PCR) PMID:32987154
- Ybx1: (TS28, northern) PMID:9883581; (TS28, RT-PCR) PMID:9883581
- Mrps21: (TS28, RT-PCR) PMID:32987154
- Usp2: (TS28, RT-PCR) PMID:16964442
- Ccna2: (TS28, RT-PCR) PMID:10864467; (TS28, RT-PCR) PMID:35104175; 3 more
- Gapdh: (TS28, RT-PCR) PMID:15806558; (TS28, RT-PCR) PMID:15895466; 1 more
- Rab11a: (TS28, western) PMID:29158485
- Gpr68: (TS28, RT-PCR) PMID:26160904
- Dnmt3l: (TS28, RT-PCR) PMID:26417043
- Mrpl55: (TS28, RT-PCR) PMID:32987154
- Itgb1 (integrin beta 1 (fibronectin receptor beta)): (TS28, northern) PMID:9359872
- Gnb5: (TS28, RT-PCR) PMID:8858601
- Hsf1: (TS28, RT-PCR) PMID:24670652
- Ybx2: (TS28, western) PMID:11566752; (TS28, immunohistochemistry) PMID:11566752; 1 more
- Mrpl41: (TS28, RT-PCR) PMID:32987154
- Slc46a1: (TS28, RT-PCR) PMID:23904512
- n-R5-8s1: (TS28, RT-PCR) PMID:35554497
- Mark2: (TS28, RT-PCR) PMID:16123238; (TS28, immunohistochemistry) PMID:16123238; 1 more
- Atp1b2: (TS28, RT-PCR) PMID:10837135
- Gnai1: (TS28, RT-PCR) PMID:8858601; (TS28, immunohistochemistry) PMID:26062014
- Exosc10: (TS28, RT-PCR) PMID:37940010; (TS28, RT-PCR) PMID:34965385; 1 more
- Mrpl50 (mitochondrial ribosomal protein L50): (TS28, RT-PCR) PMID:32987154
- Numa1: (TS28, immunohistochemistry) PMID:26062014
- Kif3b: (TS28, RT-PCR) PMID:21909995
- Sin3a: (TS28, RT-PCR) PMID:26353893; (TS28, western) PMID:26353893
- Eif1a: (TS28, immunohistochemistry) PMID:34405343; (TS28, RT-PCR) PMID:38786074
- Adipor2: (TS28, immunohistochemistry) PMID:20663797; (TS28, RT-PCR) PMID:20663797
- Lsm14b (LSM family member 14B): (TS28, RT-PCR) PMID:37889087; (TS28, western) PMID:37889087
- Mrpl49: (TS28, RT-PCR) PMID:32987154
- Padi1: (TS28, immunohistochemistry) PMID:27929094
- Mrpl42: (TS28, RT-PCR) PMID:32987154
- Ago2: (TS28, RT-PCR) PMID:16943360
- Atp1a2: (TS28, RT-PCR) PMID:10837135
- Mrpl10: (TS28, RT-PCR) PMID:32987154
- Mrps30 (mitochondrial ribosomal protein S30): (TS28, RT-PCR) PMID:32987154
- Trim61 (tripartite motif-containing 61): (TS28, RT-PCR) PMID:12160726
- Bbs7: (TS28, RT-PCR) PMID:19539053
- Sebox: (TS28, RNA in situ) PMID:10922053
- Gnb4: (TS28, RT-PCR) PMID:8858601
- Dnmt1: (TS28, western) PMID:18221528; (TS28, immunohistochemistry) PMID:11290321; 2 more
- Setdb1: (TS28, western) PMID:22504302
- Gnb1: (TS28, RT-PCR) PMID:8858601
- Slc16a3: (TS28, RT-PCR) PMID:12056458
- Sspn: (TS28, RT-PCR) PMID:16964442
- Foxo1: (TS28, immunohistochemistry) PMID:25929834
- Med13: (TS28, immunohistochemistry) PMID:29325037; (TS28, RT-PCR) PMID:29325037
- Nr6a1: (TS28, immunohistochemistry) PMID:12493724
- Tbl1xr1: (TS28, RT-PCR) PMID:27869233
- Tro: (TS28, RT-PCR) PMID:16964442
- Smc1a: (TS28, RT-PCR) PMID:16943360
- Pabpc1l: (TS28, immunohistochemistry) PMID:30302808; (TS28, RT-PCR) PMID:15630085
- Brd4: (TS28, immunohistochemistry) PMID:25146928
- Ptpn18: (TS28, RT-PCR) PMID:27869233
- Gcm2: (TS28, RT-PCR) PMID:16964442
- Asap1: (TS28, RT-PCR) PMID:16964442
- Plpp4: (TS28, RT-PCR) PMID:27869233
- Obox6: (TS28, immunohistochemistry) PMID:37459895
- Cdc42: (TS28, RT-PCR) PMID:17154294; (TS28, immunohistochemistry) PMID:17154294
- Rrp7a: (TS28, RT-PCR) PMID:23211737
- Mrpl30: (TS28, RT-PCR) PMID:32987154
- St7: (TS28, RT-PCR) PMID:16964442
- mt-Nd2: (TS28, RT-PCR) PMID:15895466
- Rgs10: (TS28, RT-PCR) PMID:16964442
- Slc6a7: (TS28, RT-PCR) PMID:19029042
- Ddb1: (TS28, western) PMID:30111536
- Mta1: (TS28, immunohistochemistry) PMID:20720167; (TS28, western) PMID:20720167; 1 more
- Khdc1b: (TS28, RT-PCR) PMID:20668163; (TS28, immunohistochemistry) PMID:20668163
- Igfbp3: (TS28, RT-PCR) PMID:9093203
- Mrpl19: (TS28, RT-PCR) PMID:32987154
- Foxo4 (forkhead box O4): (TS28, immunohistochemistry) PMID:25929834
- Mrps10: (TS28, RT-PCR) PMID:32987154
- Hdac4: (TS28, RT-PCR) PMID:16943360
- Gna13 (guanine nucleotide binding protein, alpha 13): (TS28, RT-PCR) PMID:8858601
- Nlrp4g: (TS28, RT-PCR) PMID:23751860; (TS28, RT-PCR) PMID:25384339; 3 more
- Tnks2: (TS28, RT-PCR) PMID:32442396
- Fgf8: (TS28, RT-PCR) PMID:16964442
- Slc39a10: (TS28, RT-PCR) PMID:19539053
- Rps16: (TS28, RT-PCR) PMID:15806558
- Tdpoz1: (TS28, RT-PCR) PMID:14693377
- Slc16a7: (TS28, RT-PCR) PMID:12056458
- Oas1e: (TS28, RT-PCR) PMID:31322925
- Anp32b: (TS28, RT-PCR) PMID:37669129
- Zcchc8 (zinc finger, CCHC domain containing 8): (TS28, immunohistochemistry) PMID:31747613
- Gtf2a1l (general transcription factor IIA, 1-like): (TS28, RT-PCR) PMID:16412700
- Rhd: (TS28, RT-PCR) PMID:16964442
- Phf6: (TS28, RT-PCR) PMID:27869233
- Padi2: (TS28, immunohistochemistry) PMID:27929094
- Smyd3 (SET and MYND domain containing 3): (TS28, RT-PCR) PMID:25918436
- Mrpl40: (TS28, RT-PCR) PMID:32987154
- Ddx6: (TS28, northern) PMID:9883581; (TS28, western) PMID:37889087; 1 more
- Gjb4: (TS28, RT-PCR) PMID:8631157
- Xbp1: (TS28, immunohistochemistry) PMID:22808162
- Gdf9 (growth differentiation factor 9): (TS28, RT-PCR) PMID:30302808; (TS28, RT-PCR) PMID:35104175
- Mastl (microtubule associated serine/threonine kinase-like): (TS28, immunohistochemistry) PMID:25246615; (TS28, western) PMID:25246615
- Slc35e2 (solute carrier family 35, member E2): (TS28, RT-PCR) PMID:27869233
- Rbbp7: (TS28, immunohistochemistry) PMID:24317350; (TS28, RT-PCR) PMID:24317350; 1 more
- Mrps6: (TS28, RT-PCR) PMID:32987154
- Zfp612: (TS28, RT-PCR) PMID:16964442
- Pla2g4c: (TS28, RT-PCR) PMID:15950603; (TS28, western) PMID:15950603
- Dppa5a: (TS28, RNA in situ) PMID:16872451; (TS28, immunohistochemistry) PMID:16872451
- Glis1: (TS28, RT-PCR) PMID:21654807
- Lepr (leptin receptor): (TS28, RT-PCR) PMID:35104175
- Nrf1 (nuclear respiratory factor 1): (TS28, RT-PCR) PMID:15895466
- Myh9: (TS28, western) PMID:29158485
- Prdx2: (TS28, RT-PCR) PMID:19899112; (TS28, immunohistochemistry) PMID:19899112
- Gm11545: (TS28, RT-PCR) PMID:31322925; (TS28, immunohistochemistry) PMID:31322925
- Sf3b1: (TS28, RT-PCR) PMID:23211737
- Btg4: (TS28, RT-PCR) PMID:31777931; (TS28, western) PMID:35640597
- Mrpl4: (TS28, RT-PCR) PMID:32987154
- Igf2: (TS28, RT-PCR) PMID:1317321
- Xpo1: (TS28, western) PMID:26399853; (TS28, RT-PCR) PMID:26399853; 1 more
- Kpna6: (TS28, western) PMID:26399853; (TS28, immunohistochemistry) PMID:26399853; 1 more
- Ms4a1: (TS28, RT-PCR) PMID:16964442
- Cttn: (TS28, immunohistochemistry) PMID:20004659
- Dipk1b: (TS28, RT-PCR) PMID:16964442
- Mrpl21: (TS28, RT-PCR) PMID:32987154
- Hspb1: (TS28, RT-PCR) PMID:11774370
- Hspa9: (TS28, RT-PCR) PMID:37669129; (TS28, RT-PCR) PMID:7577442
- Pemt: (TS28, RT-PCR) PMID:27869233
- Smoc2: (TS28, RT-PCR) PMID:16964442
- Rbm38: (TS28, RT-PCR) PMID:31777931
- Tut4: (TS28, RT-PCR) PMID:31777931
- Plg: (TS28, RT-PCR) PMID:16964442
- Dppa3: (TS28, western) PMID:29158485; (TS28, immunohistochemistry) PMID:14654002; 2 more
- Mrpl16: (TS28, RT-PCR) PMID:32987154
- Sox2: (TS28, RT-PCR) PMID:21543769; (TS28, immunohistochemistry) PMID:21543769
- Gng5: (TS28, RT-PCR) PMID:8858601
- Bcas2: (TS28, immunohistochemistry) PMID:26428007; (TS28, RT-PCR) PMID:26428007; 1 more
- Mrps12: (TS28, RT-PCR) PMID:32987154
- Dsc2: (TS28, RT-PCR) PMID:7536656
- Mrpl23: (TS28, RT-PCR) PMID:32987154
- Mrps15: (TS28, RT-PCR) PMID:32987154
- mt-Nd6: (TS28, RT-PCR) PMID:15895466
- Exosc1: (TS28, RT-PCR) PMID:37940010; (TS28, RT-PCR)
- Mrpl9: (TS28, RT-PCR) PMID:32987154
- Cnih1: (TS28, northern) PMID:10022955; (TS28, RT-PCR) PMID:10022955
- Mrps25: (TS28, RT-PCR) PMID:32987154
- Mrps35: (TS28, RT-PCR) PMID:32987154
- Tjp1: (TS28, RT-PCR) PMID:9169849
- Mrps31: (TS28, RT-PCR) PMID:32987154
- Mrpl33: (TS28, RT-PCR) PMID:32987154
- Gng7: (TS28, RT-PCR) PMID:8858601
- Rb1cc1: (TS28, RT-PCR) PMID:37669129
- Aicda: (TS28, RT-PCR) PMID:24670652
- Mrps5: (TS28, RT-PCR) PMID:32987154
- Nup88: (TS28, RT-PCR) PMID:7545925
- Hmgb3: (TS28, RT-PCR) PMID:37669129
- Msh3 (mutS homolog 3): (TS28, RT-PCR) PMID:16964442
- Mrps9: (TS28, RT-PCR) PMID:32987154
- Zfp352 (zinc finger protein 352): (TS28, RT-PCR) PMID:12420299
- Zar1: (TS28, western) PMID:35640597; (TS28, western) PMID:37889087
- Hspa8: (TS28, RT-PCR) PMID:34175335
- H2ax: (TS28, RT-PCR) PMID:35104175
- Slc19a1: (TS28, RT-PCR) PMID:23904512
- Wdr74: (TS28, RT-PCR) PMID:21799883
- Cbfa2t3 (CBFA2/RUNX1 translocation partner 3): (TS28, western) PMID:38786074; (TS28, RT-PCR) PMID:38786074
- Mrps18c: (TS28, RT-PCR) PMID:32987154
- Tex19.1: (TS28, RT-PCR) PMID:18096721
- Bcl2l2: (TS28, northern) PMID:9771644
- Rap1a (Rap1a member of RAS oncogene family): (TS28, RT-PCR) PMID:7545925
- Bcl2l10: (TS28, RT-PCR) PMID:19439730; (TS28, RT-PCR) PMID:36341977
- Mapk3: (TS28, western) PMID:18321792; (TS28, western) PMID:30111536
- Zscan4c: (TS28, RT-PCR) PMID:31777931
- H2bc1 (H2B clustered histone 1): (TS28, immunohistochemistry) PMID:24506885
- Actb: (TS28, western) PMID:21778137; (TS28, RT-PCR) PMID:15895466; 2 more
- Mrps22: (TS28, RT-PCR) PMID:32987154
- Kcnk9: (TS28, RT-PCR) PMID:22419831; (TS28, immunohistochemistry) PMID:22419831
- Gpcpd1: (TS28, RT-PCR) PMID:7545925; (TS28, RT-PCR) PMID:9155731
- Padi4: (TS28, immunohistochemistry) PMID:27929094
- Nlrp5: (TS28, RT-PCR) PMID:18804437; (TS28, RT-PCR) PMID:15590904; 4 more
- Gnao1: (TS28, RT-PCR) PMID:8858601
- Mrpl45: (TS28, RT-PCR) PMID:32987154
- Ccnt1: (TS28, immunohistochemistry) PMID:21639898
- Prkcz: (TS28, western) PMID:10882525
- Kpna7: (TS28, RT-PCR) PMID:26399853
- Ubl5: (TS28, RT-PCR) PMID:37669129
- Suds3: (TS28, RT-PCR) PMID:23123966; (TS28, western) PMID:23123966
- Ascl2: (TS28, RT-PCR) PMID:9622625
- Tdpoz3: (TS28, RT-PCR) PMID:14693377
- Mrps33: (TS28, RT-PCR) PMID:32987154
- Marf1: (TS28, RT-PCR) PMID:23090997; (TS28, western) PMID:23090997
- Zkscan6: (TS28, RT-PCR) PMID:16964442
- Zfp69: (TS28, RT-PCR) PMID:19539053
- Mat2b: (TS28, immunohistochemistry) PMID:32046373; (TS28, RT-PCR) PMID:30265288; 2 more
- Spag1: (TS28, immunohistochemistry) PMID:27053660
- Ric8a: (TS28, immunohistochemistry) PMID:26062014
- Exosc7: (TS28, RT-PCR) PMID:37940010
- Tgfbr1: (TS28, RT-PCR) PMID:11675471
- Rnf2: (TS28, western) PMID:35640597; (TS28, immunohistochemistry) PMID:35640597
- Npm1 (nucleophosmin 1): (TS28, immunohistochemistry) PMID:30111536
- Tnks: (TS28, RT-PCR) PMID:32442396; (TS28, western) PMID:32442396
- Gna14: (TS28, RT-PCR) PMID:8858601
- Mrpl24: (TS28, RT-PCR) PMID:32987154
- Mtpn: (TS28, RT-PCR) PMID:16943360
- Mrps27: (TS28, RT-PCR) PMID:32987154
- Gjb3: (TS28, RT-PCR) PMID:8631157
- Reep5: (TS28, RT-PCR) PMID:16964442
- Ddx3x: (TS28, western) PMID:25050112; (TS28, immunohistochemistry) PMID:25050112
- Arpp19: (TS28, western) PMID:25246615; (TS28, RT-PCR) PMID:25246615
- Sall4: (TS28, RT-PCR) PMID:24670652
- Mrpl58: (TS28, RT-PCR) PMID:32987154
- Stmn3 (stathmin-like 3): (TS28, RT-PCR) PMID:27869233
- Ampd3: (TS28, RT-PCR) PMID:16964442
- Slc9a4: (TS28, RT-PCR) PMID:23677982
- Mapk14: (TS28, RT-PCR) PMID:16943360
- Mta2: (TS28, immunohistochemistry) PMID:20720167; (TS28, western) PMID:20720167; 1 more
- Top6bl: (TS28, RT-PCR) PMID:30388401
- Hspa4l: (TS28, RT-PCR) PMID:16964442
- Pkmyt1: (TS28, RT-PCR) PMID:21454751
- Exosc6: (TS28, RT-PCR) PMID:37940010
- Eif4enif1: (TS28, western) PMID:16343815; (TS28, western) PMID:37889087
- E2f1: (TS28, RT-PCR) PMID:16943360
- Gja1: (TS28, RT-PCR) PMID:8631157
- Kpna2: (TS28, RT-PCR) PMID:26399853; (TS28, western) PMID:26399853; 1 more
- Pbrm1: (TS28, RT-PCR) PMID:27869233
- Txnrd3: (TS28, RT-PCR) PMID:27869233
- Wee2: (TS28, western) PMID:21454751; (TS28, RT-PCR) PMID:21454751
- Mrpl28: (TS28, RT-PCR) PMID:32987154
- Zbtb33: (TS28, RT-PCR) PMID:38840164
- Dck: (TS28, RT-PCR) PMID:27869233
- Wdr43: (TS28, RT-PCR) PMID:37669129
- Hprt1: (TS28, RT-PCR) PMID:35104175
- Sf3b6: (TS28, RT-PCR) PMID:23211737
- Ociad1: (TS28, RT-PCR) PMID:37669129
- Mrpl14: (TS28, RT-PCR) PMID:32987154
- Dnm2 (dynamin 2): (TS28, western) PMID:29158485
- Nlrp9b (NLR family, pyrin domain containing 9B): (TS28, RT-PCR) PMID:32399794
- Bsg: (TS28, RT-PCR) PMID:12056458
- Tet1: (TS28, RT-PCR) PMID:24670652
- Mrpl43: (TS28, RT-PCR) PMID:32987154
- Supt6: (TS28, RT-PCR) PMID:27869233
- Rtcb: (TS28, RT-PCR) PMID:36178098; (TS28, western) PMID:36178098
- Ilf2: (TS28, RT-PCR) PMID:31406667
- Tm4sf1 (transmembrane 4 superfamily member 1): (TS28, RT-PCR) PMID:27869233
- Lnx2 (ligand of numb-protein X 2): (TS28, RT-PCR) PMID:36674899
- Rnf20: (TS28, RT-PCR) PMID:25740253
- Ube2a: (TS28, RT-PCR) PMID:27869233
- Ndrg4: (TS28, RT-PCR) PMID:16964442
- Pabpn1l: (TS28, RT-PCR) PMID:38057116
- Ppia: (TS28, RT-PCR) PMID:28663368; (TS28, RT-PCR) PMID:37669129
- Tbpl2: (TS28, RT-PCR) PMID:16412700
- Bcl2l1: (TS28, northern) PMID:9771644; (TS28, RT-PCR) PMID:9771644
- Zp2: (TS28, western) PMID:26160904
- Mrpl32: (TS28, RT-PCR) PMID:32987154
- Gabpa: (TS28, RT-PCR) PMID:27869233
- Ncoa2 (nuclear receptor coactivator 2): (TS28, RT-PCR) PMID:19539053
- Eif4e2: (TS28, RT-PCR) PMID:7545925
- Obox1: (TS28, immunohistochemistry) PMID:37459895
- Ubb (ubiquitin B): (TS28, RT-PCR) PMID:37889087
- Ccdc62 (coiled-coil domain containing 62): (TS28, RT-PCR) PMID:27869233
- Runx1t1: (TS28, RT-PCR) PMID:16964442
- Mrpl34: (TS28, RT-PCR) PMID:32987154
- Camta1: (TS28, RT-PCR) PMID:19539053
- Arhgdig: (TS28, RT-PCR) PMID:27869233
- Atp1a3: (TS28, RT-PCR) PMID:10837135
- Polrmt: (TS28, RT-PCR) PMID:15895466
- Gna11: (TS28, RT-PCR) PMID:8858601
- Rab13: (TS28, RT-PCR) PMID:11025210; (TS28, western) PMID:11025210
- Slc2a1: (TS28, western) PMID:1417871
- Cryl1: (TS28, RT-PCR) PMID:16964442
- Omt2a: (TS28, northern) PMID:8608859
- Mrps23: (TS28, RT-PCR) PMID:32987154
- Cpeb3: (TS28, western) PMID:38786074
- Mrps16: (TS28, RT-PCR) PMID:32987154
- Mrps7: (TS28, RT-PCR) PMID:32987154
- Igf2bp2: (TS28, western) PMID:31406667; (TS28, RT-PCR) PMID:31406667; 1 more
- Cab39: (TS28, RT-PCR) PMID:8418809
- Srd5a3: (TS28, RT-PCR) PMID:31777931
- Tbp (TATA box binding protein): (TS28, RT-PCR) PMID:16412700
- Kcnh2: (TS28, immunohistochemistry) PMID:14668215
- Rtn4: (TS28, RT-PCR) PMID:27869233
- Kpnb1: (TS28, immunohistochemistry) PMID:26399853; (TS28, RT-PCR) PMID:26399853; 1 more
- Acvr2a: (TS28, northern) PMID:7748787
- Gng2: (TS28, RT-PCR) PMID:8858601
- Rab5a: (TS28, western) PMID:29158485
- Pramel51: (TS28, RT-PCR) PMID:37889087
- Tmem109 (transmembrane protein 109): (TS28, RT-PCR) PMID:16964442
- Slc6a9: (TS28, RT-PCR)
- Mob4: (TS28, RT-PCR) PMID:7545925
- Gnai2: (TS28, RT-PCR) PMID:8858601; (TS28, immunohistochemistry) PMID:26062014
- Gjc1: (TS28, RT-PCR) PMID:8631157
- Hif1a: (TS28, immunohistochemistry) PMID:27148974
- Mrpl48: (TS28, RT-PCR) PMID:32987154
- Mrpl53: (TS28, RT-PCR) PMID:32987154
- Kpna3: (TS28, western) PMID:26399853; (TS28, immunohistochemistry) PMID:26399853; 1 more
- Vps26a: (TS28, RNA in situ) PMID:1638986
- Lamp1: (TS28, western) PMID:29158485
- Pold2 (polymerase (DNA directed), delta 2, regulatory subunit): (TS28, RT-PCR) PMID:36528861; (TS28, immunohistochemistry) PMID:36528861
- Padi3: (TS28, immunohistochemistry) PMID:27929094
- Chdh: (TS28, RT-PCR) PMID:28663368; (TS28, western) PMID:28663368
- Cnot7: (TS28, RT-PCR) PMID:31777931; (TS28, RT-PCR) PMID:38786074; 1 more
- Rmrp: (TS28, RT-PCR) PMID:15895466
- Mrps11: (TS28, RT-PCR) PMID:32987154
- Exoc5: (TS28, western) PMID:29158485
- Fbxo5: (TS28, RT-PCR) PMID:16456547; (TS28, western) PMID:16456547
- Nlrp2: (TS28, western) PMID:22295082; (TS28, immunohistochemistry) PMID:28630100; 1 more
- Mfng: (TS28, RT-PCR) PMID:27869233
- Gpsm2: (TS28, immunohistochemistry) PMID:26062014
- Nrp1: (TS28, RT-PCR) PMID:16964442
- Ralgds: (TS28, immunohistochemistry) PMID:16580637; (TS28, RT-PCR) PMID:16580637
- Ccnb2: (TS28, RNA in situ) PMID:8375336
- Ago4: (TS28, RT-PCR) PMID:16943360
- Actg1: (TS28, western) PMID:21778137
- Mrpl15: (TS28, RT-PCR) PMID:32987154
- Ldhb: (TS28, RT-PCR) PMID:16582413; (TS28, RT-PCR) PMID:35104175
- Gna12: (TS28, RT-PCR) PMID:8858601
- Bmp2k: (TS28, RT-PCR) PMID:16964442
- Ehf: (TS28, RT-PCR) PMID:16964442
- Mrpl35: (TS28, RT-PCR) PMID:32987154
- Ncam1: (TS28, immunohistochemistry) PMID:8005097
- Snrpg: (TS28, RT-PCR) PMID:37669129
- Zfp770: (TS28, RT-PCR) PMID:38786074
- Pdcd4: (TS28, northern) PMID:9771644
- Polg: (TS28, RT-PCR) PMID:15895466
- n-R5s28: (TS28, RT-PCR) PMID:35554497
- Kdg4: (TS28, RT-PCR) PMID:32987154
- Cdk1: (TS28, western) PMID:16456547; (TS28, western) PMID:25246615
- Myo5a: (TS28, western) PMID:29158485
- Plat: (TS28, RT-PCR) PMID:35104175
- Igfbp1: (TS28, RT-PCR) PMID:9093203
- Gnaz: (TS28, RT-PCR) PMID:8858601
- Ssb: (TS28, RT-PCR) PMID:15895466
- Tle6: (TS28, immunohistochemistry) PMID:18804437; (TS28, western) PMID:18804437; 1 more
- Zbed6: (TS28, RT-PCR) PMID:27869233
- Kazn: (TS28, RT-PCR) PMID:16086310; (TS28, western) PMID:16086310; 1 more
- Akap3: (TS28, RT-PCR) PMID:27869233
- Gtf2a1: (TS28, RT-PCR) PMID:16412700
- Atp1b3 (ATPase, Na+/K+ transporting, beta 3 polypeptide): (TS28, RT-PCR) PMID:10837135
- Tbpl1: (TS28, RT-PCR) PMID:16412700
- Gnas: (TS28, RT-PCR) PMID:8858601
- Lamp2: (TS28, western) PMID:29158485
- Mos: (TS28, RT-PCR) PMID:16964442; (TS28, RT-PCR) PMID:35104175
- Ensa (endosulfine alpha): (TS28, RT-PCR) PMID:25246615; (TS28, western) PMID:25246615
- Mrpl52: (TS28, RT-PCR) PMID:32987154
- Rgs2: (TS28, RT-PCR) PMID:26160904; (TS28, western) PMID:26160904
- Gins4: (TS28, knock-in reporter) PMID:24244394
- Rbbp4: (TS28, immunohistochemistry) PMID:32285100; (TS28, immunohistochemistry) PMID:25788661; 2 more
- Ooep: (TS28, immunohistochemistry) PMID:18804437; (TS28, RT-PCR) PMID:18804437; 2 more
- Yy1: (TS28, western) PMID:28682643
- Tfam: (TS28, RT-PCR) PMID:15895466
- Cyp19a1: (TS28, RT-PCR) PMID:16964442
- Polr2f: (TS28, RT-PCR) PMID:37669129
- Mrpl2: (TS28, RT-PCR) PMID:32987154
- Slc9a1: (TS28, RT-PCR) PMID:23677982; (TS28, RT-PCR) PMID:9590530
- Zp1: (TS28, RT-PCR) PMID:16964442
- Bcor: (TS28, RT-PCR) PMID:27869233
- Fgfr2: (TS28, RT-PCR) PMID:10415357; (TS28, RT-PCR) PMID:35104175
- Kpna1: (TS28, RT-PCR) PMID:26399853; (TS28, immunohistochemistry) PMID:26399853; 1 more
- Exosc4: (TS28, RT-PCR) PMID:37940010
- Mrpl47 (mitochondrial ribosomal protein L47): (TS28, RT-PCR) PMID:32987154
- Mrpl44: (TS28, RT-PCR) PMID:32987154
- Wdr1: (TS28, RT-PCR) PMID:27994054; (TS28, western) PMID:27994054
- Mrpl22: (TS28, RT-PCR) PMID:32987154
- Fzr1: (TS28, RT-PCR) PMID:16456547; (TS28, western) PMID:16456547; 1 more
- Mrpl11: (TS28, RT-PCR) PMID:32987154
- Kcnk10: (TS28, RT-PCR) PMID:22419831; (TS28, immunohistochemistry) PMID:22419831
- Usp16: (TS28, western) PMID:35640597; (TS28, RT-PCR) PMID:35640597; 1 more
- Tktl1: (TS28, RT-PCR) PMID:24392079
- Nanos1: (TS28, RNA in situ) PMID:12834871; (TS28, RT-PCR) PMID:12834871
- Cgn: (TS28, western) PMID:8325239
- Fbxw7: (TS28, RT-PCR) PMID:16964442
- Pabpc2: (TS28, RT-PCR) PMID:9883581
- Zfp14: (TS28, RT-PCR) PMID:27869233
- Mrps18b: (TS28, RT-PCR) PMID:32987154
- Clasp2: (TS28, RT-PCR) PMID:16123238; (TS28, western) PMID:16123238; 1 more
- Adipor1: (TS28, RT-PCR) PMID:20663797; (TS28, immunohistochemistry) PMID:20663797
- Pnldc1 (poly(A)-specific ribonuclease (PARN)-like domain containing 1): (TS28, RT-PCR) PMID:27869233
- Kcnk3: (TS28, RT-PCR) PMID:22419831; (TS28, immunohistochemistry) PMID:22419831
- Cdh1: (TS28, western) PMID:1638988; (TS28, immunohistochemistry) PMID:31322925
- Bscl2: (TS28, RT-PCR) PMID:16964442
- Calcr: (TS28, RT-PCR) PMID:9753683
- Lin28a: (TS28, RT-PCR) PMID:23172912; (TS28, RT-PCR) PMID:16943360
- Amfr: (TS28, RT-PCR) PMID:19539053
- Itga6: (TS28, immunohistochemistry) PMID:8081870
- Prkcd: (TS28, western) PMID:10882525
- Khdc1a: (TS28, immunohistochemistry) PMID:20668163; (TS28, western) PMID:20668163; 1 more
- Smarca4: (TS28, RT-PCR) PMID:24670652
- Ldhc: (TS28, western) PMID:16582413; (TS28, immunohistochemistry) PMID:16582413
- Gnb2: (TS28, RT-PCR) PMID:8858601
- Zfp830: (TS28, immunohistochemistry) PMID:15988037
- Pan2: (TS28, RT-PCR) PMID:31777931
- Tjp2: (TS28, RT-PCR) PMID:18817772; (TS28, immunohistochemistry) PMID:18817772; 1 more
- Plac8: (TS28, RT-PCR) PMID:37889087
- Cfl1: (TS28, immunohistochemistry) PMID:19751773
- Eif4e (eukaryotic translation initiation factor 4E): (TS28, immunohistochemistry) PMID:34013332
- Tdpoz5: (TS28, RT-PCR) PMID:14693377
- Lrrc17: (TS28, RT-PCR) PMID:19539053
- Mat1a: (TS28, RT-PCR) PMID:30265288
- Mrpl3: (TS28, RT-PCR) PMID:32987154
- Ppan: (TS28, RT-PCR) PMID:35554497
- Igfbp2: (TS28, RT-PCR) PMID:9093203
- Orai1 (ORAI calcium release-activated calcium modulator 1): (TS28, immunohistochemistry) PMID:22053056
- Elavl2: (TS28, RT-PCR) PMID:19539053
- Tead4: (TS28, RT-PCR) PMID:31777931
- Rn18s (18S ribosomal RNA): (TS28, RT-PCR) PMID:35554497
- Trim24: (TS28, RT-PCR) PMID:16880268
- Lactb (lactamase, beta): (TS28, RT-PCR) PMID:32987154
- Pabpc1: (TS28, RT-PCR) PMID:15630085; (TS28, RT-PCR) PMID:30302808; 3 more
- Ddx1: (TS28, immunohistochemistry) PMID:35778392
- Mrpl37 (mitochondrial ribosomal protein L37): (TS28, RT-PCR) PMID:32987154
- Gja4: (TS28, RT-PCR) PMID:16964442
- Mrpl13: (TS28, RT-PCR) PMID:32987154
- Kcnk4: (TS28, immunohistochemistry) PMID:22419831; (TS28, RT-PCR) PMID:22419831
- Gas6: (TS28, RT-PCR) PMID:21850267
- Mllt11: (TS28, RT-PCR) PMID:16964442
- Mrps18a: (TS28, RT-PCR) PMID:32987154
- Uspl1 (ubiquitin specific peptidase like 1): (TS28, RT-PCR) PMID:27869233
- Polg2: (TS28, RT-PCR) PMID:15895466
- Spin1: (TS28, RT-PCR) PMID:9053325
- Smim14: (TS28, RT-PCR) PMID:27869233
- H2az1: (TS28, western) PMID:20601166; (TS28, RT-PCR) PMID:28663368; 3 more
- Spic: (TS28, western) PMID:38786074; (TS28, RT-PCR) PMID:38786074
- Exoc7: (TS28, western) PMID:29158485
- Acvr2b: (TS28, northern) PMID:7748787
- Slc9a3: (TS28, RT-PCR) PMID:9590530; (TS28, RT-PCR) PMID:23677982
- Hmgb1: (TS28, RT-PCR) PMID:9767109
- Lamtor1: (TS28, immunohistochemistry) PMID:29510224; (TS28, RT-PCR) PMID:29510224
- Mcm7: (TS28, RT-PCR) PMID:37669129
- Apbb2: (TS28, RT-PCR) PMID:16964442
- Foxo3: (TS28, immunohistochemistry) PMID:25929834
- Mrpl18: (TS28, RT-PCR) PMID:32987154
- Pphln1-ps1: (TS28, RT-PCR) PMID:34175335
- Bcl2: (TS28, northern) PMID:9771644
- Mrpl54: (TS28, RT-PCR) PMID:32987154
- Atp6v0a2: (TS28, RT-PCR) PMID:16964442
- Mrps2: (TS28, RT-PCR) PMID:32987154
- Tppp3: (TS28, RT-PCR) PMID:16943360
- Rsph3a (radial spoke 3A homolog (Chlamydomonas)): (TS28, RT-PCR) PMID:16964442
- Rhbdf1: (TS28, RT-PCR) PMID:7589805
- Nav2: (TS28, RT-PCR) PMID:16964442
- Bap1: (TS28, western) PMID:41851118
- Asf1b: (TS28, RT-PCR) PMID:27869233
- Faf1: (TS28, immunohistochemistry) PMID:28630100; (TS28, immunohistochemistry) PMID:11731229; 2 more
- Gnai3: (TS28, RT-PCR) PMID:8858601
- Cdc20: (TS28, RT-PCR) PMID:16456547; (TS28, western) PMID:16456547
- Mrpl46: (TS28, RT-PCR) PMID:32987154
- Cdx2: (TS28, RT-PCR) PMID:22992952
- Pard6a: (TS28, immunohistochemistry) PMID:15028215
- Exosc8: (TS28, RT-PCR) PMID:37940010; (TS28, RT-PCR) PMID:37669129
- Smn1: (TS28, immunohistochemistry) PMID:35848514; (TS28, western) PMID:35848514
- Alpl: (TS28, RT-PCR) PMID:2133555
- Nlrp4e: (TS28, RT-PCR) PMID:23708922
- Mapk1: (TS28, western) PMID:18321792; (TS28, western) PMID:30111536
- Cbx5: (TS28, RT-PCR) PMID:22622086
- Cd320: (TS28, RT-PCR) PMID:37669129
- Exosc9 (exosome component 9): (TS28, RT-PCR) PMID:37940010
- Stim1 (stromal interaction molecule 1): (TS28, immunohistochemistry) PMID:22053056
- Prkca: (TS28, western) PMID:10882525
- Actl6a: (TS28, RT-PCR) PMID:27869233
- H2ac1: (TS28, immunohistochemistry) PMID:24506885
- Rnf24: (TS28, RT-PCR) PMID:19539053
- AA536875 (expressed sequence AA536875): (TS28, RT-PCR) PMID:31777931
- Mxi1: (TS28, RT-PCR) PMID:27869233
- Lamc2: (TS28, RT-PCR) PMID:16943360
